Organism: Aspergillus nidulans FGSC A4
Source: Gene Ontology annotations
Aspect: biological process
Evidence codes: IBA biological aspect of ancestor; IEA electronic annotation; IMP mutant phenotype; ISS sequence or structural similarity

Genes annotated directly (10):
- aarA (L-aminoadipate-semialdehyde dehydrogenase): involved in, IBA; IEA
- acoA (aconitate hydratase ACO1): involved in, IEA
- ANIA_01583 (uncharacterized protein): involved in, IEA
- ANIA_03495 (protein inpA): involved in, IBA
- ANIA_06140 (protein npgA): involved in, IBA
- hcsA (homocitrate synthase): involved in, IBA; IEA
- lys9 (saccharopine dehydrogenase (NADP+, L-glutamate-forming)): involved in, IBA; IEA
- lysA: involved in, IBA; IEA | acts upstream of or within, ISS PMID:12589472
- lysB (homoisocitrate dehydrogenase): involved in, IBA; IEA | acts upstream of or within, IMP PMID:14732264
- lysF (homoaconitase LysF): involved in, IEA

GO term: L-lysine biosynthetic process
The chemical reactions and pathways resulting in the formation of L-lysine, 2,6-diaminohexanoic acid.
Identifier: GO:0009085
Synonyms: lysine anabolism; lysine biosynthesis; lysine formation; lysine synthesis
Parent terms: is a aspartate family amino acid biosynthetic process
